# myofibrillar myopathy 7

Organism: Saccharomyces cerevisiae S288C
Source: Alliance of Genome Resources disease annotations
Evidence codes: IEA electronic annotation

A myofibrillar myopathy that has material basis in homozygous mutation in the KY gene on chromosome 3q22.

Associated genes (1):
- CYK3 (Cyk3p): implicated via orthology, IEA based on KY (Hsa)

Identifier: DOID:0080098
Synonyms: KY-RELATED CONDITION; MFM7
Parent terms: is a autosomal recessive disease; is a myofibrillar myopathy; is a Muscle Hypertonia
